Set: Microcornea (HP:0000482)
Species: Homo sapiens
Database: Enrichr library Human Phenotype Ontology
Set type: genes associated with a phenotype
Resource: http://www.human-phenotype-ontology.org/

Genes (97):
ACTB ACTG1 ADAMTS18 ANK1 ATOH7 B3GALNT2 B3GLCT B3GNT1 B9D1 B9D2 BCOR BEST1 BMP4 CC2D2A CEP290 CHST14 COL4A1 CRPPA CRYAA CRYBA4 CRYBB1 CRYBB2 CRYGC CRYGD CTDP1
CYP1B1 EBP ERCC6 FAM111A FANCB FGF3 FKRP FKTN FLII FOXC1 FOXL2 GJA1 GJA8 GORAB HDAC8 HDAC9 HMGB3 HMX1 HSPG2 JAG1 KDM6A KMT2D LARGE1 LMX1B MAF
MIR184 MKS1 NAA10 NHS NIPBL OTX2 PAX6 PITX2 PLOD1 POMGNT1 POMGNT2 POMK POMT1 POMT2 PRSS56 PXDN PYCR1 RAB18 RAB23 RAB3GAP1 RAB3GAP2 RAD21 RAI1 RBP4 RECQL4
RPGRIP1 RPGRIP1L RXYLT1 SALL4 SC5D SETBP1 SLC16A12 SMC1A SMC3 TBC1D20 TBX15 TBX22 TCTN2 TENM3 TFAP2A TGFB2 TMEM216 TMEM231 TMEM67 UBE3B WDPCP WNT3
